Organism: Mus musculus
Source: miEAA, miRTarBase mature

microRNAs (1):
mmu-miR-27a-3p

microRNA set: Srm
